Organism: Homo sapiens
Source: Harmonizome dataset CCLE Cell Line Proteomics
Set type: cell line
Association: gene-cell line associations by differential expression of genes across cell lines
Measurement: protein expression by mass spectrometry

Genes (325):
SPN TADA2B SLC2A1 NR2C2AP ABHD5 EPHX1 GPN3 IGFBP7 CTNNA2 KRT6A VIL1 ELMO2 GATB RHPN2 ERAP1 PKP1 BIN1 NQO2 FMR1 MATN2 FUBP1 ARHGEF17 MCTP2 TMT1B VPS28
LRG1 PLEKHA3 NUP43 MANBA UCHL5 TMCC1 METAP2 OSBPL1A PTPA ADAMTS1 B4GALT7 AFAP1 PIGK PTAR1 ARMH3 TMEM208 NCLN COL3A1 RER1 DCTN3 MRPL45 SNRPB EIF6 PIAS4 APOD
MGRN1 GTF2H5 TAFAZZIN SF3A3 VDAC2 PKHD1L1 DNAJB12 B3GLCT MBOAT2 YES1 P3H4 ATPAF1 AKAP13 MRPS15 GYS1 VCAN ZMYND11 LRRC8D SIRT3 TNC FOSL2 AP4M1 MAP2K2 MCM2 DENND11
PARVB RAD51C RBM7 TRPM7 DDAH2 MRPS11 SORBS2 DDX27 PRCP HEXIM1 RBM41 LGALS8 KIFBP ME3 CCDC90B TBCA GRHL2 CAV2 CXXC5 CORO2A RPS6KB1 MUC4 KIRREL1 GOPC CLIC5
FABP3 FSTL1 PDAP1 RUNDC1 RUFY2 SRPX WASHC4 EPHX2 RAB1A SF3B5 ZNF496 CPSF1 UBE4B LRMDA VPS18 FAM185A HEXA MZT1 ELOF1 EIF2B2 NCAPG2 ZNF114 ZC3H15 EIF2S2 DEGS1
DOCK11 IFT56 KIF1B C8orf82 PDCD5 PRMT7 FUCA1 KIAA0319L PDCD6 CAPN15 WFS1 ACTL8 MKLN1 SRGAP3 MRM2 PLAU HLCS ENDOD1 EHD1 DAD1 SLF2 ACADVL LEMD2 RBM12B SRBD1
RPS4X DCTN4 NME6 NFIX NOVA1 DHX16 HAGH RLIM SRSF7 HLA-A PHF23 IFIT2 GRAMD1B SUV39H2 CBR1 ADD3 NCAPD3 CLPTM1 OGDH DSG2 CFH STRN3 DSC2 MEX3D RBMS3
RPL15 TOM1L2 ALG1 HFE LRBA UGT8 CLIC2 AKAP10 CST3 NDC80 EMC2 ZXDC FAM219A WASL TRMT61B SMDT1 HOMER3 FKBP15 GOLGA1 PODXL PET100 RBM27 B3GNT3 ECHDC3 PALD1
PON3 SART3 ARHGEF1 ACSM3 POLRMT SHROOM1 XRN2 TCAF1 POLR3F EEF1A1 SNX1 MTX2 OTX1 MYL6B PITPNB TAX1BP3 METAP1 SCAF4 PLXNA2 NECAP1 MFN1 NME3 SYS1 PPP1R21 WDFY3
PELP1 SERINC3 NUB1 RANGAP1 PCK2 MRPL30 MAOA LAD1 SLC1A3 PTBP1 ALKBH1 TSC22D4 ATP6AP2 RPS25 MTPAP GTPBP10 CPNE2 DDAH1 BORCS5 CDKL5 PRDM15 KDELR1 ALDH1A2 EIF2S1 CBS
UBASH3B SREK1 PPL RASEF FERMT3 COBL H1-5 GPT2 AASS CWC22 FLII TRPV2 SLC49A4 MME ATP2B4 RDH10 SAV1 MRPL19 CENPK PPP2R5A EFHD1 TAOK3 CCDC92 PPFIBP1 ALDH1A3
ABCB4 SEPTIN10 PUS3 RAP1B KYAT3 USP47 FOXE1 RPS10P5 FMN1 NOM1 CWC15 CD63 ACP3 MMS22L ZNF503 CPD COL4A1 FXR2 UMPS MEX3A GPANK1 PNKD ALG11 ST3GAL2 CDC42EP2
MED8 GPR107 GHITM PIGT MXRA7 GRB2 FRMD8 ACSL5 PWP2 PRPF31 FDX2 CSTF3 NDC1 PXK BRMS1 PRG2 MCUR1 ADISSP THUMPD2 SCAMP1 GALE HEMGN PHKA2 RBAK RIOK3

Gene list: OCILY3_HAEMATOPOIETIC_AND_LYMPHOID_TISSUE
Activated B-cell Type cell line (Cancer Cell Line Encyclopedia)
Link: https://depmap.org/portal/cell_line/OCILY3_HAEMATOPOIETIC_AND_LYMPHOID_TISSUE
